Rheaume et al.Nat Commun.9, Retina
Mus musculus, CellMarker 2.0

Cell Ontology: CL:0000740
Papers: Single cell transcriptome profiling of retinal ganglion cells identifies cellular subtypes. Nature communications 2018 (PMID 30018341)
Tissue: Retina
Condition: normal

Marker genes (3):
- Cdk15 (cyclin dependent kinase 15): single-cell sequencing (PMID 30018341)
- Pip5k1b (phosphatidylinositol-4-phosphate 5-kinase, type 1 beta): single-cell sequencing (PMID 30018341)
- Slc7a11 (solute carrier family 7 (cationic amino acid transporter, y+ system), member 11): single-cell sequencing (PMID 30018341)
